Organism: Sus scrofa
Source: miEAA, miRBase Seed family mature

microRNAs (1):
- ssc-miR-145-5p

microRNA set: UCCAGUU
